primary ovarian insufficiency 13
Xenopus tropicalis, Alliance of Genome Resources disease annotations

A primary ovarian insufficiency that has material basis in homozygous mutation in the MSH5 gene on chromosome 6p21.

Identifier: DOID:0080870
Synonyms: POF13; premature ovarian failure 13
Parent terms: is a autosomal recessive disease; is a primary ovarian insufficiency
Evidence codes: IEA electronic annotation

Associated genes (1):
- msh5 (mutS homolog 5): implicated via orthology, IEA based on MSH5 (Hsa), Msh5 (Mmu)
